(±)-8-Prenylnaringenin
Homo sapiens, Probes & Drugs

Targets (4):
- ESR1 (estrogen receptor 1): biochemical pActivity 7.24
- ESR2 (estrogen receptor 2): biochemical pActivity 7.17
- PDE5A (phosphodiesterase 5A): cellular pActivity 4.79
- PNLIP (pancreatic lipase): biochemical pActivity 4.11
